GO term: protein-L-histidine N-tele-methyltransferase activity
Species: Xenopus laevis
Database: Gene Ontology annotations
Description: Catalysis of the reaction: L-histidyl-[protein] + S-adenosyl-L-methionine = N(tele)-methyl-L-histidyl-[protein] + S-adenosyl-L-homocysteine.
Identifier: GO:0018064
Synonyms: peptidyl-histidine N-methyltransferase activity
Parent terms: is a N-methyltransferase activity; is a protein methyltransferase activity; is a S-adenosylmethionine-dependent methyltransferase activity
Aspect: molecular function
Evidence codes: IEA electronic annotation

Genes annotated directly (3):
- mettl18.S (methyltransferase 18, RPL3 N3(tau)-histidine S homeolog): enables, IEA
- setd3.L (SET domain containing 3, actin N3(tau)-histidine methyltransferase L homeolog): enables, IEA
- setd3.S (SET domain containing 3, actin N3(tau)-histidine methyltransferase S homeolog): enables, IEA
